Organism: Mus musculus
Source: Gene Ontology annotations
Aspect: biological process
Evidence codes: IMP mutant phenotype; ISO sequence orthology

Genes annotated directly (8):
- Capza3 (capping actin protein of muscle Z-line subunit alpha 3): acts upstream of or within, IMP (occurs in spermatid) PMID:19341723
- Ccdc183 (coiled-coil domain containing 183): acts upstream of or within, IMP (part of spermatid development; occurs in sperm flagellum) PMID:37882665
- Kif5b (kinesin family member 5B): acts upstream of or within, IMP PMID:9657148
- Naglu (alpha-N-acetylglucosaminidase (Sanfilippo disease IIIB)): acts upstream of or within, IMP PMID:19416848
- Padi6 (peptidyl arginine deiminase, type VI): acts upstream of or within, IMP (occurs in oocyte) PMID:18599511
- Rrn3 (RRN3 RNA polymerase I transcription factor homolog (yeast)): acts upstream of or within, IMP (occurs in fibroblast) PMID:15989966
- Synj2bp (synaptojanin 2 binding protein): acts upstream of or within, ISO PMID:10357812
- Tfcp2l1 (transcription factor CP2-like 1): acts upstream of or within, IMP (occurs in duct epithelial cell; occurs in salivary gland) PMID:17079272

Further genes annotated to more specific terms (10):
Etv6, Fosl1, Pld6, Sos1, Tdrd1, Tdrd5, Tdrd6, Tdrd7, Tdrkh, Zmiz1

GO term: cytoplasm organization
A process that is carried out at the cellular level which results in the assembly, arrangement of constituent parts, or disassembly of the cytoplasm. The cytoplasm is all of the contents of a cell excluding the plasma membrane and nucleus, but including other subcellular structures.
Identifier: GO:0007028
Synonyms: cytoplasm organisation
Parent terms: is a cellular component organization
Child terms with annotated genes: vitellogenesis (4); germ plasm assembly (6)
